GO term: transcription regulator complex
Species: Xenopus laevis
Database: Gene Ontology annotations
Description: A protein complex that is capable of associating with DNA by direct binding, or via other DNA-binding proteins or complexes, and regulating transcription.
Identifier: GO:0005667
Parent terms: is a protein-containing complex
Child terms with annotated genes: RNA polymerase I transcription regulator complex (2); NuRD complex (1); transcription repressor complex (13); RNA polymerase II transcription regulator complex (38); RNA polymerase III transcription regulator complex (3)
Aspect: cellular component
Evidence codes: IC inferred by curator; IDA direct assay; IEA electronic annotation; IGI genetic interaction; IPI physical interaction; ISS sequence or structural similarity

Genes annotated directly (11):
- gtf2ird1.S (GTF2I repeat domain containing 1 S homeolog): part of, IPI with pou5f3.2.L PMID:18922797
- lhx1.L (LIM homeobox 1 L homeolog): part of, IDA PMID:12710967
- meis1.S (Meis homeobox 1 S homeolog): part of, IGI with pbx1.S PMID:11960001
- pbx1.S (pre-B-cell leukemia homeobox 1 S homeolog): part of, IGI with meis1.S PMID:11960001; IEA
- pou5f3.2.L (POU class 5 homeobox 3, gene 2 L homeolog): part of, IC PMID:15292233; IPI with ventx2.2.S PMID:15292233; IPI with tcf7l1.L PMID:17541407; IPI with vegt.L PMID:17541407; 3 more
- pou5f3.3.L (POU class 5 homeobox 3, gene 3 L homeolog): part of, IPI with tcf7l1.L PMID:17541407; IPI with vegt.L PMID:17541407; IEA
- pou5f3.L (POU class 5 homeobox 3, gene 1 L homeolog): part of, IPI with tcf7l1.L PMID:17541407; IPI with vegt.L PMID:17541407; IEA
- sia1.L (siamois homeodomain 1 L homeolog): part of, IDA PMID:12710967
- tcf7l1.L (transcription factor 7 like 1 L homeolog): part of, IPI with pou5f3.L PMID:17541407; IPI with vegt.L PMID:17541407; IPI with pou5f3.2.L PMID:17541407
- vegt.L (vegt protein L homeolog): part of, IPI with pou5f3.L PMID:17541407; IPI with tcf7l1.L PMID:17541407; IPI with pou5f3.2.L PMID:17541407
- ventx2.2.S (VENT homeobox 2, gene 2 S homeolog): part of, IPI with pou5f3.2.L PMID:15292233

Genes annotated directly: part of, IEA (63):
smad2.S, taf4.L, ahr.L, clock.S, smad7.L, ahr.S, med25.S, smad9.S, smad10.S, smad10.L, smad6.2.L, taf4.S, arnt2.L, smad6.L, e2f3.L, bmal1.S, epas1.L, tfdp1.S, med25.L, smad1.S, smad3.S, nfyc.L, rbpj.L, smad2.L, nfyb.L,
nfyb.S, smad9.L, ncoa1.L, pou5f3.2.S, e2f7.S, tfdp2.S, pou5f3.S, npas2.L, arnt2.S, arnt.L, e2f6.S, clock.L, smad6.S, tfdp1.L, smad4.L, e2f1.S, e2f5.L, pbx1.L, smad7.S, e2f4.S, e2f1.L, taf4b.S, e2f6.L, smad1.L, smad4.S,
smad3.L, e2f3.S, pou5f3.3.S, ncoa1.S, rbpj.S, e2f7.L, nfyc.S, epas1.S, arnt.S, e2f5.S, bmal1.L, e2f4.L, e2f8.L

Genes annotated directly: part of, ISS (4):
- lbx1.L (ladybird homeobox 1 L homeolog)
- pbx2.L (pre-B-cell leukemia homeobox 2 L homeolog)
- pou2f1.S (POU class 2 homeobox 1 S homeolog)
- ptf1a.L (pancreas associated transcription factor 1a L homeolog)

Further genes annotated to more specific terms (52):
taf12.S taf11.S gtf2e2.L mnat1.L gtf2h1.S cdk7.L runx1.L taf6l.S lin52.L lin9.L gtf3c4.L mier1.L insm1.L gtf2h1.L gtf2h2.S gtf3c5.S taf8.S tbp.L hdac3.S gtf2h4.S lin9.S gtf2a1.L gtf2f2.S foxh1.L ccnh.L
nfya.S taf6.L gtf2f2.L taf1b.L dr1.L gtf2a2.L lin37.S gtf2a1.S runx1.S taf2.L ccnd1.L gtf2a2.S gtf2h3.L lin52.S taf1.L rbbp7.L dr1.S taf7L.L taf1a.L tle4.S ripply2.2.S foxh1.2.L gtf2a1l.L brf2.S taf12.L
gtf2h5.L taf2.S
